abnormal face development
Mus musculus, Mouse Genome Informatics, Mammalian Phenotype annotations of single-gene genotypes

any anomaly in the process in which the anatomical structures of the face are generated and organized

Identifier: MP:0030313
Synonyms: abnormal facial development
Parent terms: is a abnormal facial morphology; is a abnormal head development
Child terms with annotated genes: facial asymmetry (6)

Genes whose perturbation gives this phenotype (3):
- Pax6 (paired box 6): Pax6<Sey>/Pax6<Sey-H> PMID:3794606
- Six1 (sine oculis-related homeobox 1): Six1<tm1Mair>/Six1<tm1Mair> PMID:21364285
- Sp8 (trans-acting transcription factor 8): Sp8<tm1Smb>/Sp8<tm1Smb> PMID:23872235

Further genes annotated to more specific terms (6):
Chd7, Fgfr1, Gata3, B3glct, Zic3, Arb2a
